Organism: Saccharomyces cerevisiae S288C
Source: Alliance of Genome Resources disease annotations
Evidence codes: IEA electronic annotation

Associated genes (4):
- RPS0B (40S ribosomal protein uS2 RPS0B): marker via orthology, IEA based on Rpsa (Rno)
- RPS0A (40S ribosomal protein uS2 RPS0A): marker via orthology, IEA based on Rpsa (Rno)
- PDI1 (protein disulfide isomerase PDI1): marker via orthology, IEA based on Pdia3 (Rno) | implicated via orthology, IEA based on Pdia3 (Rno)
- EUG1 (protein disulfide isomerase EUG1): marker via orthology, IEA based on Pdia3 (Rno) | implicated via orthology, IEA based on Pdia3 (Rno)

Disease: irritable bowel syndrome
An intestinal disease that is characterized by chronic abdominal pain, discomfort, bloating, and alteration of bowel habits in the absence of any detectable organic cause.
Identifier: DOID:9778
Synonyms: IBD; irritable bowel syndromes; Irritable Colon; mucous colitis
Parent terms: is a syndrome; is a functional colonic disease
